# chondroblast differentiation

Organism: Homo sapiens
Source: miEAA, miRPathDB GO Biological process mature

microRNAs (2):
- hsa-miR-132-3p
- hsa-miR-302a-5p
